Organism: Homo sapiens
Source: CellMarker 2.0
Tissue: Undefined
Condition: Lung Cancer

Marker genes (17):
- ABCG2 (ATP binding cassette subfamily G member 2 (JR blood group)): company (PMID ); experiment (PMID 26611661)
- ALCAM (activated leukocyte cell adhesion molecule): reported as CD166; review (PMID 27866420)
- Aldehyde Dehydrogenase 1-A1: company (PMID )
- ALDH: review (PMID 18525120)
- ALDH1A1 (aldehyde dehydrogenase 1 family member A1): reported as ALDH1; experiment (PMID 19276181, 26230297)
- CASP3 (caspase 3): reported as SCA-1; review (PMID 27866420)
- CD44 (CD44 molecule (IN blood group)): review (PMID 18525120, 26516409, 27866420)
- EPCAM (epithelial cell adhesion molecule): company (PMID )
- FZD: review (PMID 18525120)
- KIT (KIT proto-oncogene, receptor tyrosine kinase): reported as CD117; company (PMID ); review (PMID 18525120)
- PECAM: review (PMID 27866420)
- PLAUR (plasminogen activator, urokinase receptor): reported as CD87; review (PMID 18525120)
- PROM1 (prominin 1): reported as CD133; experiment (PMID 25800567, 26611661, 26690309); review (PMID 18525120, 19016515, 21075331, 26516409, 27866420, 29391738)
- PTCH1 (patched 1): reported as PTCH; review (PMID 18525120)
- PTPRC (protein tyrosine phosphatase receptor type C): reported as CD45; review (PMID 27866420)
- Side population: review (PMID 18525120)
- THY1 (Thy-1 cell surface antigen): reported as CD90; company (PMID ); experiment (PMID 24101104)

Cell type: Cancer stem cell, Undefined, Lung Cancer
Papers: Lung cancer stem cells. Disease markers 2008 (PMID 18525120) | Stem cell markers: insights from membrane proteomics?. Proteomics 2008 (PMID 19016515) | Aldehyde dehydrogenase 1 is a tumor stem cell-associated marker in lung cancer. Molecular cancer research : MCR 2009 (PMID 19276181) | Stem cells in normal development and cancer. Progress in molecular biology and translational science 2010 (PMID 21075331) | Identification of CD90 as a marker for lung cancer stem cells in A549 and H446 cell lines. Oncology reports 2013 (PMID 24101104) | [Isolation and identification of CD133 positive and negative cells from human lung cancer and screening of the differential genes between the positive and negative cells]. Zhongguo fei ai za zhi = Chinese journal of lung cancer 2015 (PMID 25800567) | Clinicopathological significance of ALDH1A1 in lung, colorectal, and breast cancers: a meta-analysis. Biomarkers in medicine 2015 (PMID 26230297) | Therapies targeting cancer stem cells: Current trends and future challenges. World journal of stem cells 2015 (PMID 26516409)
